focal nonepidermolytic palmoplantar keratoderma 2
Saccharomyces cerevisiae S288C, Alliance of Genome Resources disease annotations

A focal nonepidermolytic palmoplantar keratoderma that has material basis in heterozygous mutation in the TRPV3 gene on chromosome 17p13.2.

Identifier: DOID:0111711
Synonyms: FNEPPK2
Parent terms: is a autosomal dominant disease; is a focal nonepidermolytic palmoplantar keratoderma
Evidence codes: IEA electronic annotation

Associated genes (1):
- YVC1 (Yvc1p): implicated via orthology, IEA based on TRPV3 (Hsa)
